FGD3 (Homo sapiens): relations recorded in curated interaction databases

FGD3 interacts with ARHGAP22 (IntAct/BioGRID) [PMID 32203420]; BTRC (BioGRID) [PMID 18363964]; CDC42 (BioGRID) [PMID 18363964, 32203420]; DDX39A (IntAct/BioGRID) [PMID 32203420]; DNAJB6 (IntAct/BioGRID) [PMID 32203420]; FGD4 (IntAct/BioGRID) [PMID 28514442, 33961781]; RASGRF2 (IntAct/BioGRID) [PMID 32203420].